Abnormal Mean Corpuscular Hemoglobin MP:0001589
Mus musculus, Enrichr library MGI Mammalian Phenotype Level 4 2024

Set type: genes associated with a phenotype
Resource: http://www.informatics.jax.org/

Genes (9):
- Rlim (ring finger protein, LIM domain interacting)
- Eif2ak1 (eukaryotic translation initiation factor 2 alpha kinase 1)
- Hba-a1 (hemoglobin alpha, adult chain 1)
- Cadps2 (Ca2+-dependent activator protein for secretion 2)
- Hba-x (hemoglobin X, alpha-like embryonic chain in Hba complex)
- Agtr1a (angiotensin II receptor, type 1a)
- Slc4a1 (solute carrier family 4 (anion exchanger), member 1)
- Trf (transferrin)
- Tfr2 (transferrin receptor 2)
